# M16.99 Protein modification

Organism: Homo sapiens
Source: BloodGen3 blood transcription modules
Method: co-expression across 16 blood transcriptome conditions

Genes (17):
ANKRD20A11P KIR2DL4 WDR35 KTN1 KLRC1 SGSM1 PMS1 LGR6 NUAK1 OXSM ZNF365 AMOT ZFY CENPQ LINC00115 SLC1A7 ENPP5

Module aggregate: A5
